# RSF complex

Organism: Homo sapiens
Source: HGNC gene groups

A nucleosome remodeling complex that participates in chromatin assembly and facilitates DNA transcription. The RSF1 subunit functions as the histone chaperone through an association with the H3/H4 tetramer and is independent of the histone tails. The histone octamer (composed of H2A, H2B, H3 & H4) is required for the RSF complex to bind DNA. The SMARCA5 subunit provides the energy for the nucleosome spacing activity and is dependent on the histone tails.

Members (2):
- SMARCA5 (SNF2 related chromatin remodeling ATPase 5)
- RSF1 (remodeling and spacing factor 1)

Identifier: HGNC group 3340
Parent terms: subgroup of ISWI complexes
